Organism: Mus musculus
Source: miEAA, NPInter mature

microRNAs (6):
- mmu-miR-673-3p
- mmu-miR-293-3p
- mmu-miR-290a-3p
- mmu-miR-135a-5p
- mmu-miR-1982-3p
- mmu-miR-292a-3p

microRNA set: Syp
